# NFIB (nuclear factor I B)

Organism: Homo sapiens
Source: ChEA3 tissue library, endocrine glands
Content: genes co-expressed with the factor in samples of this tissue

Co-expressed genes (300):
AC003989.4, SNRPGP18, MYO9A, PPP1R8P1, ABCA10, HLA-DPB2, YBX1P3, VPS13C, RP11-712B9.6, TNRC6B, KIAA0825, TIGD1, HERC1, FBXO15, AC003989.3, UBE2CP1, MKRN5P, CPLANE1, BIRC6, ZBTB16, LCLAT1, FAT4, ERVW-1, PCM1, CFLAR,
ADAM32, NKTR, NFIA, MYCBP2, APOLD1, NOPCHAP1, ZNF471, B4GALNT2, MON2, WDR7, NDUFA3P2, ARID1B, VPS13D, CTC-470E21.1, AIG1P1, N4BP2L2, CEP192, DENND4C, PHB1P2, DOCK11, ANKRD36, RABGAP1L, UTRN, LIFR, AKR1B15,
RP3-425C14.6, SETX, AKAP13, ZBTB20, BLTP1, RP11-1029M24.4, RP11-17E4.1, DMXL1, ZNF772, BAZ2B, SPTLC3, RP11-124L9.2, ALMS1, RP11-289A15.1, RP4-620E11.4, FBN1, ADGB, SASH1, ABCA6, SYNE2, PPEF2, KANK1, DOP1A, MAB21L2, INTU,
TCF4, KLF9, ALPK1, RP11-795J1.2, OBSCN, SORL1, TIMM9P2, CCDC122, RALGAPA2, ANKAR, ZNF91, FCRL5, RPS26P21, AC005086.3, DDHD1, CCDC7, GGNBP1, ABCC9, PHB1P6, SPG11, CTD-2275D10.2, DDX10P1, PDLIM3, RP11-384A12.1, AC073850.6,
EPHA3, RP13-36G14.3, HDAC1P2, SHPRH, OXNAD1, ANKRD30BL, RP11-277I20.2, MTR, NRSN1, CYP51A1P3, ACOT11, SACK1B, ZSCAN30, SNRPGP4, AC124312.1, MDM4, MAP3K1, RP11-18M17.1, NDUFB4P6, ATP1B1P1, EDDM3CP, KMT2C, RPL12P20, EBF1, VWF,
RP11-677M14.6, RALGAPA1, RP11-8L18.3, MTND4LP9, RP11-98J23.1, RP1-179N16.3, LNPEP, HTR1DP1, TFCP2L1, HOOK3, LOC100421166, DICER1, NSD1, CDCA4P1, TRIM2, ATAD2B, RP11-220I1.4, AR, RP11-792A8.3, HECTD1, SLC2A3P2, TBCK, RP11-95P9.1, MTRFR, SVEP1,
PREX2, SMAD2, AL590762.10, RPS27P16, RP11-848G14.5, EIF4E2P1, APOL4, COX5BP3, CLASP1, PRSS48, ERCC6, ANKRD36C, AC006994.1, TACC1, BRWD1, MACF1, CFAP69, NCOR1, GSN, ABCA9, RP11-201O14.2, CALCRL, ZNF736, RP11-293A21.2, RP11-15J10.9,
AP000925.2, CLN5, COL6A3, RPL17P17, ELF2, LAMA2, RP5-1073F15.1, PIK3R3, RP11-629O1.3, TLN2, LRIG3, PDE7A, RP11-731D1.1, RP11-320P11.1, RP11-182I10.2, RP11-480I12.2, FLT1, RP11-430C7.2, PRH2, RP11-208G20.3, PATJ, KDM4C, RP11-749H20.3, RPL21P23, RP11-17G11.1,
USP34, TBL1XR1, SZT2, FRK, CFTR, IGF1, SPATA6L, MRPL57P8, PDE4D, DOCK5, AC104058.1, ANKRD36B, ZNF678, FOXO3, RP4-809F4.1, MDN1, MYORG, RAB11FIP1P1, FBLN2, CTD-2339M3.1, EFHC1, MAGI3, RPL13P4, STK33, RP11-317B17.4,
FNTA, ZNF37A, ARHGAP31, SMG1P1, ZNF106, PIKFYVE, COL14A1, N4BP2, LRBA, GLUL, HINT2P1, MTND1P21, PTPRG, ATL3, RP11-477L16.2, AL596220.1, NBEAL1, HIPK3, ITPRID1, ATP9B, CHD6, PELI2, RP11-174F8.1, METTL21AP1, H4C6,
UNC5C, RP11-744O11.2, CILP, RP11-299A16.1, RPL17P3, CTD-2553L13.7, RP11-114N19.5, CCSER1, AC069213.4, PRRX1, RREB1, RP1-3E10.2, MED13L, FOCAD, RP11-95J11.1, MTND2P11, ADD3, GASK1A, RP11-231N9.1, BMPR1A, CLDN20, MCTP2, PHC3, ATXN3, CCNL2P1,
U51561.1, RELCH, CXCR6, FCF1P5, UBR3, TFPI, RP5-1041C10.3, ANK2, SFT2D2, EFCAB6, RP11-342L8.2, CAPS2, ACSM2A, CHRNG, TASOR, HERC2, CCT4P2, SETBP1, RP11-688H10.1, NBAS, CHCHD4P5, RP5-1092L12.2, RUFY3, SCN7A, PTPRM
